Disease: acroosteolysis-keloid-like lesions-premature aging syndrome
Species: Homo sapiens
Database: GenCC gene-disease validity submissions
Identifier: MONDO:0011150

Genes (1):
- PDGFRB (platelet derived growth factor receptor beta): strong (autosomal dominant, Labcorp Genetics (formerly Invitae)) PMID:23720404 PMID:26279204; supportive (autosomal dominant, Orphanet) PMID:26279204; definitive (autosomal dominant, G2P) PMID:26279204 PMID:29944170; strong (autosomal dominant, PanelApp Australia) PMID:26279204 PMID:30573803
